TUBA8
Homo sapiens, miEAA, miRTarBase mature

microRNAs (2):
hsa-miR-148b-3p, hsa-miR-335-5p
